retrospective
Homo sapiens, Harmonizome dataset GeneRIF Biological Term Annotations

Set type: biological term
Association: gene-biological term associations from literature-supported statements describing functions of genes
Measurement: association by literature curation

Genes (39):
- CASP8AP2 (caspase 8 associated protein 2)
- BRCA2 (BRCA2 DNA repair associated)
- AVPR2 (arginine vasopressin receptor 2)
- UCP2 (uncoupling protein 2)
- PRKAR1A (protein kinase cAMP-dependent type I regulatory subunit alpha)
- SPAST (spastin)
- TUBA1A (tubulin alpha 1a)
- PTK2 (protein tyrosine kinase 2)
- CYP2D6 (cytochrome P450 family 2 subfamily D member 6 (gene/pseudogene))
- PROS1 (protein S)
- LIN28B (lin-28 RNA binding posttranscriptional regulator B)
- AMH (anti-Mullerian hormone)
- CRP (C-reactive protein)
- JAK2 (Janus kinase 2)
- CYP2C9 (cytochrome P450 family 2 subfamily C member 9)
- HBA1 (hemoglobin subunit alpha 1)
- CPB2 (carboxypeptidase B2)
- TSC2 (TSC complex subunit 2)
- BCL2L13 (BCL2 like 13)
- KEL (Kell metallo-endopeptidase (Kell blood group))
- TSC1 (TSC complex subunit 1)
- CYP2C19 (cytochrome P450 family 2 subfamily C member 19)
- MEN1 (menin 1)
- APOE (apolipoprotein E)
- TOR1A (torsin family 1 member A)
- BRAF (B-Raf proto-oncogene, serine/threonine kinase)
- BRCA1 (BRCA1 DNA repair associated)
- SMAD4 (SMAD family member 4)
- TNFSF12 (TNF superfamily member 12)
- ALK (ALK receptor tyrosine kinase)
- F8 (coagulation factor VIII)
- F2 (coagulation factor II, thrombin)
- CYP21A2 (cytochrome P450 family 21 subfamily A member 2)
- TRIM21 (tripartite motif containing 21)
- TP53 (tumor protein p53)
- CXCR4 (C-X-C motif chemokine receptor 4)
- BIRC7 (baculoviral IAP repeat containing 7)
- ERBB2 (erb-b2 receptor tyrosine kinase 2)
- MGMT (O-6-methylguanine-DNA methyltransferase)
